microRNA set: NONHSAG043717
Species: Homo sapiens
Database: miEAA, NPInter mature

microRNAs (1):
hsa-miR-224-5p
